# ZNF749 (zinc finger protein 749)

Organism: Homo sapiens
Source: ChEA3 tissue library, lung
Content: genes co-expressed with the factor in samples of this tissue

Co-expressed genes (300):
DNAAF2, NIFK, COA4, BYSL, NT5C3B, MRPS26, ZNF502, POP4, NDUFA12, XTBD1, KIF25, MIF, GLRX2, SNRNP25, UTP18, NME1, SCAND1, TPI1, ATG4D, NHP2, RPL36AP40, CISD2, MRPL17, HINT2, RP11-317G22.2,
RP5-1057J7.1, KRT82, RP11-586D5.3, SNRPB, TRIM74, OR2A5, CENPN, NUDT1, RPS15AP3, SNRPGP13, PTP4A1P1, STARP1, C17orf58, RP11-709P2.1, RP11-750I4.2, AKIRIN1P2, PHB1P1, OSTCP2, FAM106C, DUSP12, AC112497.1, OR11H1, SUV39H2, NUP210P1, HYLS1,
PAGR1, ST20-MTHFS, XXYAC-YRM2136_A.2, BCCIP, RPP38, CDC7, TOMM5, C1QBP, ABC7-42391500H16.4, MRM3, EXOSC5, FAM174C, PPIH, DGUOK, ZNRD2, PINX1, RP1-125I3.4, SNRPD2, RP11-6K23.1, RPL32P9, UQCC4, UQCRFS1, NAA10, LUZP6, RIBC2,
EEF1E1, C11orf98, SLIRP, CCT4, RPS17P13, MRPS30, CKS1BP7, RPS6P2, EXOSC2, PHB1, ZEB2P1, ADAM20P3, POLR1B, RPL23AP91, NPM3, TUBG1, MRPL51, RPL7AP26, PIH1D1, TEX30, MRPL19, GEMIN7, PPIAP1, RPL7AP8, ARMH2,
MRPL45, TIMM9, PPAT, RPS20P24, COIL, ALKBH1, RPS5, CA5BP1, FARSA, SLX9, TRAJ41, ECE2, AC055733.1, MRPL38, RAN, SLC35F2, PSPH, GRWD1, EMC8, PUM3, FBXO28, STOML2, EMC9, SSBP1, SIRPAP1,
GEMIN5, RTBDN, SNAPC2, RCE1, RP5-890O15.3, YARS2, ORC2, PSMG1, LDHA, RP11-20P5.2, DTYMK, RP11-690D19.1, MRPS12, TRIAP1, TIMCC, GTPBP4, NOL11, TRAV27, POP7, DDX49, DCUN1D5, CKS1B, WDR18, MRPL11, KPNA2,
CTD-2200P10.1, EMC6, PRR7, ESRRB, DBF4, RBMX2, SURF2, RP11-216N21.1, UQCC6, MRPS34, NPM1, MRPL21, NOL10, PQBP1, UBE2T, ARSF, NGDN, RP1-52D1.1, CSTF2, NOL7, NR2C2AP, TOMM34, OXLD1, NDUFB10, LAGE3,
ECSIT, LMAN2L, C1orf35, AK6, NEDD8, CYCS, RPF2, KRT18P24, PPIA, CKS2, RRP9, MAD2L1, FAHD1, SLC25A13, NXT1, BZW2, RAE1, SNRPA, HAUS7, SLC25A39, SDHAF3, FNTAP1, MRPS7, DNAJC2, MRPL52,
MRPS14, LSM2, NDUFS8, RPL13AP23, SCGB2A1, SNRPC, CLPB, RAET1K, RUVBL2, CLNS1A, TRMT10C, PIGU, LRR1, TTLL1, MRPL2, RPS20P2, AC093142.2, NUP88, TXN, TRPT1, AURKAIP1, FLAD1, MRPL39, SAAL1, CCDC59,
MED20, FKBP3, IL13, EEF1A1P21, AC079250.1, NDUFS3, DPY30, COX5B, TMEM14A, SF3B5, LSM4, C9orf40, PRPF31, PACC1, CPNE1, SRPK1, PSMD11, CCDC51, WDR54, RPL12P25, RP11-819M15.1, PSMA5, PFDN4, RP11-3L10.3, NDUFAF2,
TMEM147, ZNF581, AC007163.1, H2AZ1, EIF2S2, NT5C, ZC3HC1, CLPP, CTD-2375G15.1, RBFA, SF3B6, ELOF1, POLE2, TXNDC9, ACTR5, MRGBP, HCRT, UNG, AATF, TIPIN, CCDC124, LSM7, COPS3, FASTKD4, ZNF845,
ZNF593, FXN, MCTS1, RP11-274E7.2, EBNA1BP2, PSMC1P2, PSMB6, GPR42, RLIG1, ABCF2, FARSB, CTD-2576F9.1, ATP5MC1, CD320, ROMO1, MRPS15, BUB1, ZNHIT2, OIP5, C18ORF21, PWP1, TOMM22, PSMA3, RPP25, PRELID1
